Organism: Mus musculus
Source: miEAA, GO Annotations indirect mature

microRNAs (10):
mmu-miR-149-5p mmu-miR-24-3p mmu-miR-448-3p mmu-miR-511-3p mmu-miR-669h-3p mmu-miR-669i mmu-miR-669j mmu-miR-669k-3p mmu-miR-675-3p mmu-miR-758-3p

microRNA set: positive regulation of excitatory synapse assembly (GO:1904891)
